iModulon: SG_6 iModulon
Species: Methylotuvimicrobium buryatense 5GB1
Database: iModulonDB, dataset modulome
Category: Uncharacterized
Method: independent component analysis of an RNA expression compendium
Expression variance explained: 0.54%

Member genes:
- EQU24_RS08710: hypothetical protein
